microRNA set: GO0004528 phosphodiesterase i activity
Species: Mus musculus
Database: miEAA, miRWalk GO mature

microRNAs (2):
mmu-miR-223-3p, mmu-miR-340-5p
